# increased hematocrit

Organism: Mus musculus
Source: Mouse Genome Informatics, Mammalian Phenotype annotations of single-gene genotypes

greater than average percentage of a volume of a blood sample occupied by red blood cells

Genes whose perturbation gives this phenotype (125):
- 1700008O03Rik (RIKEN cDNA 1700008O03 gene): 1700008O03Rik<tm1a(KOMP)Wtsi>/1700008O03Rik<tm1a(KOMP)Wtsi>
- Abca6 (ATP-binding cassette, sub-family A member 6): Abca6<tm2b(KOMP)Wtsi>/Abca6<tm2b(KOMP)Wtsi>
- Abca8a (ATP-binding cassette, sub-family A member 8a): Abca8a<em1(IMPC)J>/Abca8a<em1(IMPC)J>
- Ablim3 (actin binding LIM protein family, member 3): Ablim3<em1(IMPC)Tcp>/Ablim3<em1(IMPC)Tcp>
- Adamts18 (ADAM metallopeptidase with thrombospondin type 1 motif 18): Adamts18<tm1.1(KOMP)Vlcg>/Adamts18<tm1.1(KOMP)Vlcg>
- Adcy3 (adenylate cyclase 3): Adcy3<tm1a(EUCOMM)Wtsi>/Adcy3<+>
- Akap10 (A kinase anchor protein 10): Akap10<tm1.1(KOMP)Vlcg>/Akap10<+>
- Angel1 (angel homolog 1): Angel1<tm1(NCOM)Cmhd>/Angel1<tm1(NCOM)Cmhd>
- Ap4e1 (adaptor-related protein complex AP-4, epsilon 1): Ap4e1<tm1b(KOMP)Wtsi>/Ap4e1<tm1b(KOMP)Wtsi>
- Ap4m1 (adaptor-related protein complex AP-4, mu 1): Ap4m1<tm1b(EUCOMM)Wtsi>/Ap4m1<tm1b(EUCOMM)Wtsi>
- Appl1 (adaptor protein, phosphotyrosine interaction, PH domain and leucine zipper containing 1): Appl1<tm1.2Test>/Appl1<tm1.2Test> PMID:26445298
- Appl2 (adaptor protein, phosphotyrosine interaction, PH domain and leucine zipper containing 2): Appl2<tm1.1Test>/Appl2<tm1.1Test> PMID:26445298
- Aqp2 (aquaporin 2): Aqp2<tm1(cre)Blyg>/Aqp2<tm1(cre)Blyg> PMID:17229678
- Arhgef1 (Rho guanine nucleotide exchange factor 1): Arhgef1<tm1a(EUCOMM)Wtsi>/Arhgef1<tm1a(EUCOMM)Wtsi>
- Asb10 (ankyrin repeat and SOCS box-containing 10): Asb10<tm2b(KOMP)Wtsi>/Asb10<tm2b(KOMP)Wtsi>
- Atp13a3 (ATPase type 13A3): Atp13a3<em1(IMPC)J>/Atp13a3<em1(IMPC)J>
- Atp6v0b (ATPase, H+ transporting, lysosomal V0 subunit B): Atp6v0b<em1(IMPC)J>/Atp6v0b<+>
- Avpr2 (arginine vasopressin receptor 2): Avpr2<tm1Jwe>/Y PMID:11104789
- Bbs5 (Bardet-Biedl syndrome 5): Bbs5<tm1b(EUCOMM)Wtsi>/Bbs5<tm1b(EUCOMM)Wtsi>
- Bcl2l12 (BCL2 like 12): Bcl2l12<tm1.1(KOMP)Vlcg>/Bcl2l12<tm1.1(KOMP)Vlcg>
- Bpgm (2,3-bisphosphoglycerate mutase): Bpgm<m1Pgrs>/Bpgm<m1Pgrs> PMID:32966787
- Bsnd (barttin CLCNK type accessory beta subunit): Bsnd<tm1Suc>/Bsnd<tm1Suc> PMID:21593186
- C1ql4 (complement component 1, q subcomponent-like 4): C1ql4<tm1Lex>/C1ql4<tm1Lex> PMID:35579659
- Casr (calcium-sensing receptor): Casr<tm1Ces>/Casr<tm1Ces> PMID:7493018
- Ccdc66 (coiled-coil domain containing 66): Ccdc66<em1(IMPC)Mbp>/Ccdc66<em1(IMPC)Mbp>
- Cdc20b (cell division cycle 20B): Cdc20b<em1(IMPC)Wtsi>/Cdc20b<em1(IMPC)Wtsi>
- Cfb (complement factor B): Cfb<tm1.1(KOMP)Wtsi>/Cfb<tm1.1(KOMP)Wtsi>
- Chn1 (chimerin 1): Chn1<tm1.1(KOMP)Vlcg>/Chn1<tm1.1(KOMP)Vlcg>
- Cldn7 (claudin 7): Cldn7<tm1Yche>/Cldn7<tm1Yche> PMID:19759267
- Clec10a (C-type lectin domain family 10, member A): Clec10a<tm1Hed>/Clec10a<tm1Hed> PMID:12077344
- Clpp (caseinolytic mitochondrial matrix peptidase proteolytic subunit): Clpp<tm1a(EUCOMM)Wtsi>/Clpp<tm1a(EUCOMM)Wtsi>
- Clstn1 (calsyntenin 1): Clstn1<tm1b(EUCOMM)Hmgu>/Clstn1<tm1b(EUCOMM)Hmgu>
- Cog2 (component of oligomeric golgi complex 2): Cog2<tm1a(KOMP)Wtsi>/Cog2<+>
- Cpe (carboxypeptidase E): Cpe<tm1b(EUCOMM)Hmgu>/Cpe<tm1b(EUCOMM)Hmgu>
- Csf3 (colony stimulating factor 3 (granulocyte)): Csf3<em1(IMPC)H>/Csf3<em1(IMPC)H>
- Ctss (cathepsin S): Ctss<em1(IMPC)H>/Ctss<em1(IMPC)H>
- Cyb561 (cytochrome b-561): Cyb561<tm1a(EUCOMM)Wtsi>/Cyb561<tm1a(EUCOMM)Wtsi>
- Dcdc2b (doublecortin domain containing 2b): Dcdc2b<tm1b(KOMP)Wtsi>/Dcdc2b<tm1b(KOMP)Wtsi>
- Dctn5 (dynactin 5): Dctn5<tm2a(KOMP)Wtsi>/Dctn5<+>
- Dkk3 (dickkopf WNT signaling pathway inhibitor 3): Dkk3<tm1Cni>/Dkk3<tm1Cni> PMID:16508007
- Dock10 (dedicator of cytokinesis 10): Dock10<tm1a(EUCOMM)Hmgu>/Dock10<tm1a(EUCOMM)Hmgu>
- Edn2 (endothelin 2): Edn2<tm1Ywa>/Edn2<tm1Ywa> PMID:23676500
- Egln1 (egl-9 family hypoxia-inducible factor 1): Egln1<tm1.1Fsl>/Egln1<+> PMID:24121508; Egln1<tm2.2Fsl>/Egln1<+> PMID:24121508
- Emc6 (ER membrane protein complex subunit 6): Emc6<tm1.1(KOMP)Vlcg>/Emc6<+>
- Eme1 (essential meiotic structure-specific endonuclease 1): Eme1<tm1.1(KOMP)Wtsi>/Eme1<tm1.1(KOMP)Wtsi>
- Epas1 (endothelial PAS domain protein 1): Epas1<tm1.1Fsl>/Epas1<tm1.1Fsl> PMID:23640890; Epas1<tm1.1Fsl>/Epas1<+> PMID:23640890
- Epor (erythropoietin receptor): Epor<tm1.4Jtp>/Epor<tm1.4Jtp> PMID:11158582; Epor<tm1.4Jtp>/Epor<+> PMID:11158582; Epor<tm1Jni>/Epor<tm1Jni> PMID:11406592
- Fam163a (family with sequence similarity 163, member A): Fam163a<tm2b(KOMP)Wtsi>/Fam163a<tm2b(KOMP)Wtsi>
- Fam221a (family with sequence similarity 221, member A): Fam221a<em1(IMPC)Ccpcz>/Fam221a<em1(IMPC)Ccpcz>
- Fes (Fes proto-oncogene, tyrosine kinase): Fes<tm2Pag>/Fes<tm2Pag> PMID:11909942
- Fpr3 (formyl peptide receptor 3): Fpr3<tm1b(EUCOMM)Hmgu>/Fpr3<tm1b(EUCOMM)Hmgu>
- Gm5127 (predicted gene 5127): Gm5127<em1(IMPC)J>/Y
- Gpalpp1 (GPALPP motifs containing 1): Gpalpp1<em1(IMPC)Hmgu>/Gpalpp1<em1(IMPC)Hmgu>
- Gpr183 (G protein-coupled receptor 183): Gpr183<tm1.1(KOMP)Vlcg>/Gpr183<tm1.1(KOMP)Vlcg>
- Gpx7 (glutathione peroxidase 7): Gpx7<tm1.1(KOMP)Vlcg>/Gpx7<tm1.1(KOMP)Vlcg>
- Hbb (hemoglobin beta chain complex): Hbb<d4>/Hbb<d4> PMID:3839762; Hbb<d4>/Hbb<+> PMID:3839762
- Hmcn2 (hemicentin 2): Hmcn2<tm1b(EUCOMM)Wtsi>/Hmcn2<tm1b(EUCOMM)Wtsi>
- Hmgb3 (high mobility group box 3): Hmgb3<tm1Dmb>/Y PMID:15358624
- hubb (hyper-unconjugated bilirubinemia): hubb/hubb PMID:4086788
- Iars2 (isoleucine-tRNA synthetase 2, mitochondrial): Iars2<em1(IMPC)Tcp>/Iars2<+>
- Ifng (interferon gamma): Ifng<tm1.1(KOMP)Vlcg>/Ifng<+>
- Il24 (interleukin 24): Il24<tm1.1(KOMP)Vlcg>/Il24<tm1.1(KOMP)Vlcg>
- Itgb5 (integrin beta 5): Itgb5<tm1a(EUCOMM)Wtsi>/Itgb5<tm1a(EUCOMM)Wtsi>
- Jak2 (Janus kinase 2): Jak2<tm1.2Ble>/Jak2<+> PMID:20541703; Jak2<tm1.1Jlvl>/Jak2<tm1.1Jlvl> PMID:20472827
- Kcne1 (potassium voltage-gated channel, Isk-related subfamily, member 1): Kcne1<tm1Sfh>/Kcne1<tm1Sfh> PMID:11438691
- Kcnj1 (potassium inwardly-rectifying channel, subfamily J, member 1): Kcnj1<tm1Ges>/Kcnj1<tm1Ges> PMID:12122007
- Kcnn4 (potassium intermediate/small conductance calcium-activated channel, subfamily N, member 4): Kcnn4<tm1Rklr>/Kcnn4<tm1Rklr> PMID:19037656
- Kit (Kit proto-oncogene receptor tyrosine kinase): Kit<W>/Kit<+> PMID:5929249; Kit<M1Hmgu>/Kit<+> PMID:21553221; Kit<tm4.1Bsm>/Kit<+> PMID:22652566
- Lcn2 (lipocalin 2): Lcn2<tm1Mrgr>/Lcn2<tm1Mrgr> PMID:21507940
- Lepr (leptin receptor): Lepr<tm1b(EUCOMM)Wtsi>/Lepr<tm1b(EUCOMM)Wtsi>
- Lmod3 (leiomodin 3 (fetal)): Lmod3<em1(IMPC)Mbp>/Lmod3<+>
- Lpcat2 (lysophosphatidylcholine acyltransferase 2): Lpcat2<em1(IMPC)J>/Lpcat2<em1(IMPC)J>
- Lrrc4b (leucine rich repeat containing 4B): Lrrc4b<em1(IMPC)J>/Lrrc4b<em1(IMPC)J>
- Lyplal1 (lysophospholipase-like 1): Lyplal1<tm1b(KOMP)Wtsi>/Lyplal1<tm1b(KOMP)Wtsi>
- Mapre3 (microtubule-associated protein, RP/EB family, member 3): Mapre3<tm1a(EUCOMM)Wtsi>/Mapre3<+>
- Marchf8 (membrane associated ring-CH-type finger 8): Marchf8<em2(IMPC)Ccpcz>/Marchf8<em2(IMPC)Ccpcz>
- Mb (myoglobin): Mb<tm1Jsc>/Mb<tm1Jsc> PMID:10468637
- Mettl5 (methyltransferase 5, N6-adenosine): Mettl5<em1(IMPC)Hmgu>/Mettl5<+>
- Mybbp1a (MYB binding protein (P160) 1a): Mybbp1a<tm1b(EUCOMM)Hmgu>/Mybbp1a<+>
- Myh1 (myosin, heavy polypeptide 1, skeletal muscle, adult): Myh1<tm1b(KOMP)Wtsi>/Myh1<tm1b(KOMP)Wtsi>
- Npr3 (natriuretic peptide receptor 3): Npr3<tm1Unc>/Npr3<tm1Unc> PMID:10377427; Npr3<tm1Unc>/Npr3<+> PMID:10377427
- Nr3c2 (nuclear receptor subfamily 3, group C, member 2): Nr3c2<tm1Gsc>/Nr3c2<tm1Gsc> PMID:9689096
- Oscp1 (organic solute carrier partner 1): Oscp1<tm1b(EUCOMM)Hmgu>/Oscp1<tm1b(EUCOMM)Hmgu>
- Pdpr (pyruvate dehydrogenase phosphatase regulatory subunit): Pdpr<tm1b(EUCOMM)Wtsi>/Pdpr<tm1b(EUCOMM)Wtsi>
- Phkg2 (phosphorylase kinase, gamma 2 (testis)): Phkg2<tm1.1(KOMP)Vlcg>/Phkg2<+>
- Pi4ka (phosphatidylinositol 4-kinase alpha): Pi4ka<tm1b(EUCOMM)Wtsi>/Pi4ka<+>
- Pik3c2a (phosphatidylinositol-4-phosphate 3-kinase catalytic subunit type 2 alpha): Pik3c2a<tm1Bvan>/Pik3c2a<+> PMID:26109204
- Pm20d1 (peptidase M20 domain containing 1): Pm20d1<em1(IMPC)H>/Pm20d1<em1(IMPC)H>
- Rad1 (RAD1 checkpoint DNA exonuclease): Rad1<tm1b(KOMP)Wtsi>/Rad1<+>
- Rad18 (RAD18 E3 ubiquitin protein ligase): Rad18<tm1a(EUCOMM)Wtsi>/Rad18<tm1a(EUCOMM)Wtsi>
- Rai2 (retinoic acid induced 2): Rai2<em1(IMPC)Bay>/Y
- Rd3 (retinal degeneration 3): Rd3<em1(IMPC)Bay>/Rd3<em1(IMPC)Bay>
- Rnf43 (ring finger protein 43): Rnf43<em1(IMPC)Tcp>/Rnf43<em1(IMPC)Tcp>
- Rxfp2 (relaxin/insulin-like family peptide receptor 2): Rxfp2<tm1b(EUCOMM)Wtsi>/Rxfp2<tm1b(EUCOMM)Wtsi>
- Sack1g (scaffolding CK1 anchoring protein G): Fam83g<tm1a(EUCOMM)Wtsi>/Fam83g<tm1a(EUCOMM)Wtsi>
- Slc12a1 (solute carrier family 12, member 1): Slc12a1<tm1Tkh>/Slc12a1<tm1Tkh> PMID:10779555
- Slc40a1 (solute carrier family 40 (iron-regulated transporter), member 1): Slc40a1<tm1.1Mmfe>/Slc40a1<tm1.1Mmfe> PMID:25100063
- Snx5 (sorting nexin 5): Snx5<tm1a(KOMP)Wtsi>/Snx5<tm1a(KOMP)Wtsi>
- Sspn (sarcospan): Sspn<tm1b(EUCOMM)Hmgu>/Sspn<tm1b(EUCOMM)Hmgu>
- Stau2 (staufen double-stranded RNA binding protein 2): Stau2<em1(IMPC)Mbp>/Stau2<em1(IMPC)Mbp>
- Stk39 (serine/threonine kinase 39): Stk39<tm1Pawe>/Stk39<tm1Pawe> PMID:28442491
- Svep1 (sushi, von Willebrand factor type A, EGF and pentraxin domain containing 1): Svep1<tm1b(EUCOMM)Hmgu>/Svep1<+>
- Sytl1 (synaptotagmin-like 1): Sytl1<tm1a(KOMP)Wtsi>/Sytl1<tm1a(KOMP)Wtsi>
- Tafa4 (TAFA chemokine like family member 4): Tafa4<em1(IMPC)Mbp>/Tafa4<em1(IMPC)Mbp>
- Tbc1d4 (TBC1 domain family, member 4): Tbc1d4<tm1b(EUCOMM)Hmgu>/Tbc1d4<tm1b(EUCOMM)Hmgu>
- Tcirg1 (T cell, immune regulator 1, ATPase, H+ transporting, lysosomal V0 protein A3): Tcirg1<em1(IMPC)Ccpcz>/Tcirg1<+>
- Thra (thyroid hormone receptor alpha): Thra<tm1b(EUCOMM)Wtsi>/Thra<+>
- Tm2d1 (TM2 domain containing 1): Tm2d1<em1(IMPC)Bay>/Tm2d1<+>
- Tmcc2 (transmembrane and coiled-coil domains 2): Tmcc2<em1Tar>/Tmcc2<em1Tar> PMID:35563652
- Tmem72 (transmembrane protein 72): Tmem72<tm1b(KOMP)Wtsi>/Tmem72<tm1b(KOMP)Wtsi>
- Tmpo (thymopoietin): Tmpo<tm1.1Foi>/Tmpo<tm1.1Foi> PMID:18849980
- Tnfsf18 (tumor necrosis factor (ligand) superfamily, member 18): Tnfsf18<tm1.1(KOMP)Vlcg>/Tnfsf18<tm1.1(KOMP)Vlcg>
- Tppp (tubulin polymerization promoting protein): Tppp<tm1.1(KOMP)Vlcg>/Tppp<tm1.1(KOMP)Vlcg>
- Trpc2 (transient receptor potential cation channel, subfamily C, member 2): Trpc2<tm1Dlc>/Trpc2<tm1Dlc> PMID:21924222
- Tstd1 (thiosulfate sulfurtransferase (rhodanese)-like domain containing 1): Tstd1<em1(IMPC)J>/Tstd1<em1(IMPC)J>
- Ttc39c (tetratricopeptide repeat domain 39C): Ttc39c<em1(IMPC)J>/Ttc39c<em1(IMPC)J>
- U2surp (U2 snRNP-associated SURP domain containing): U2surp<em1(IMPC)J>/U2surp<+>
- Ube3a (ubiquitin protein ligase E3A): Ube3a<em1(IMPC)Hmgu>/Ube3a<+>
- Ubl7 (ubiquitin-like 7 (bone marrow stromal cell-derived)): Ubl7<em1(IMPC)Tcp>/Ubl7<em1(IMPC)Tcp>
- Ucp1 (uncoupling protein 1 (mitochondrial, proton carrier)): Ucp1<tm1b(EUCOMM)Hmgu>/Ucp1<tm1b(EUCOMM)Hmgu>
- Vhl (von Hippel-Lindau tumor suppressor): Vhl<tm1Mcs>/Vhl<tm1Mcs> PMID:17992257
- Wdr53 (WD repeat domain 53): Wdr53<em1(IMPC)J>/Wdr53<em1(IMPC)J>
- Ydjc (YdjC homolog (bacterial)): Ydjc<tm1.1(KOMP)Vlcg>/Ydjc<tm1.1(KOMP)Vlcg>
- Zfand2b (zinc finger, AN1 type domain 2B): Zfand2b<tm1Otin>/Zfand2b<tm1Otin> PMID:26692333
- Zfp760 (zinc finger protein 760): Zfp760<tm1a(EUCOMM)Hmgu>/Zfp760<+>

Identifier: MP:0002608
Synonyms: increased haematocrit
Parent terms: is a abnormal hematocrit
